# NLGN1

Organism: Homo sapiens
Source: Harmonizome dataset Pathway Commons Protein-Protein Interactions
Set type: interacting protein
Association: protein-protein associations from low-throughput or high-throughput protein-protein interaction data
Measurement: association by data aggregation

neuroligin 1. This gene encodes a member of a family of neuronal cell surface proteins. Members of this family may act as splice site-specific ligands for beta-neurexins and may be involved in the formation and remodeling of central nervous system synapses. [provided by RefSeq, Jul 2008] (NCBI Entrez Gene Database, 22871)

Genes (12):
- ABI2 (abl interactor 2)
- BRK1 (BRICK1 subunit of SCAR/WAVE actin nucleating complex)
- CYFIP1 (cytoplasmic FMR1 interacting protein 1)
- DLG2 (discs large MAGUK scaffold protein 2)
- DLG3 (discs large MAGUK scaffold protein 3)
- DLG4 (discs large MAGUK scaffold protein 4)
- NCKAP1 (NCK associated protein 1)
- NRXN1 (neurexin 1)
- NRXN2 (neurexin 2)
- NRXN3 (neurexin 3)
- PCDH10 (protocadherin 10)
- WASF1 (WASP family member 1)

Link: http://www.ncbi.nlm.nih.gov/gene/22871
